Relations of Homo sapiens TRIP4 in curated interaction databases, through Pathway Commons

TRIP4 interacts with ACTR3 (BioGRID) [PMID 27684187]; AGO2 (BioGRID) [PMID 27684187]; AKR7L (BioGRID) [PMID 33961781]; ALKBH3 (IntAct/BioGRID) [PMID 26186194, 28514442, 33961781]; AR (HPRD) [PMID 12390891]; ASCC1 (IntAct/BioGRID/HPRD) [PMID 12077347, 26186194, 26924529, 27684187, 28514442, 32099016 and 1 more]; ASCC2 (IntAct/BioGRID/HPRD) [PMID 12077347, 26344197, 26924529, 27684187, 28514442, 32099016 and 1 more]; ASCC3 (BioGRID/HPRD) [PMID 12077347, 27684187, 32099016, 33961781]; ASNS (BioGRID) [PMID 27684187]; ATF1 (BioGRID) [PMID 25192599]; ATG16L1 (BioGRID) [PMID 37689310]; ATP5F1A (BioGRID) [PMID 27684187]; ATP5F1C (BioGRID) [PMID 27684187]; BCAR1 (IntAct) [PMID 28007913]; BCLAF1 (BioGRID) [PMID 27684187]; BMI1 (IntAct/BioGRID) [PMID 34316702]; BRPF3 (BioGRID) [PMID 31753913]; CAD (BioGRID) [PMID 27684187]; CAPN1 (BioGRID) [PMID 27684187]; CBX5 (BioGRID) [PMID 27684187]; CDT1 (IntAct/BioGRID) [PMID 26496610]; CGAS (BioGRID) [PMID 30471916]; CHD3 (BioGRID) [PMID 28977666]; CIT (BioGRID) [PMID 27684187]; CLASP2 (BioGRID) [PMID 27684187].
TRIP4 interacts with CNDP2 (BioGRID) [PMID 27684187]; CPSF6 (BioGRID) [PMID 27684187]; CREBBP (BioGRID/HPRD) [PMID 10454579]; CSNK2A2 (BioGRID) [PMID 35271311]; CSRP1 (BioGRID) [PMID 26924529]; DBT (BioGRID) [PMID 27684187]; DCAF4 (BioGRID) [PMID 37689310]; DDRGK1 (BioGRID) [PMID 32807901]; DDX1 (BioGRID) [PMID 27684187]; DDX21 (BioGRID) [PMID 27684187]; DDX24 (BioGRID) [PMID 27684187]; DDX39A (BioGRID) [PMID 32393512]; DDX39B (BioGRID) [PMID 27684187]; DDX3X (BioGRID) [PMID 27684187, 29395067]; DDX5 (BioGRID) [PMID 27684187]; DDX6 (BioGRID) [PMID 27684187]; DHX15 (BioGRID) [PMID 27684187]; DHX30 (BioGRID) [PMID 27684187]; DHX9 (BioGRID) [PMID 27684187]; DIMT1 (BioGRID) [PMID 27684187]; DNAJA2 (BioGRID) [PMID 33957083]; EEF1A1 (BioGRID) [PMID 27684187]; EIF2AK2 (BioGRID) [PMID 27684187]; EIF3B (BioGRID) [PMID 35271311]; EIF3G (BioGRID) [PMID 35271311].
TRIP4 interacts with EIF4A1 (BioGRID) [PMID 35271311]; ELOB (BioGRID) [PMID 27684187]; EP300 (BioGRID/HPRD) [PMID 10454579]; ESR1 (IntAct/BioGRID/HPRD) [PMID 10454579, 31527615]; ESR2 (BioGRID) [PMID 11500849, 29509190]; EWSR1 (BioGRID) [PMID 27684187]; FH (BioGRID) [PMID 27684187]; FMR1 (BioGRID) [PMID 27684187]; FUS (BioGRID) [PMID 25192599]; FXR1 (BioGRID) [PMID 27684187]; FZR1 (BioGRID) [PMID 33306668]; G3BP2 (BioGRID) [PMID 35271311]; GOLGA2 (BioGRID) [PMID 27684187]; GPATCH4 (BioGRID) [PMID 27684187]; GTF2A1 (HPRD) [PMID 10454579]; H4C1 (BioGRID) [PMID 27684187]; H4C11 (BioGRID) [PMID 27684187]; H4C12 (BioGRID) [PMID 27684187]; H4C13 (BioGRID) [PMID 27684187]; H4C14 (BioGRID) [PMID 27684187]; H4C15 (BioGRID) [PMID 27684187]; H4C16 (BioGRID) [PMID 27684187]; H4C2 (BioGRID) [PMID 27684187]; H4C3 (BioGRID) [PMID 27684187]; H4C4 (BioGRID) [PMID 27684187].
TRIP4 interacts with H4C5 (BioGRID) [PMID 27684187]; H4C6 (BioGRID) [PMID 27684187]; H4C8 (BioGRID) [PMID 27684187]; H4C9 (BioGRID) [PMID 27684187]; HADHA (BioGRID) [PMID 27684187]; HAL (BioGRID) [PMID 33961781]; HDLBP (BioGRID) [PMID 36244648]; HNRNPU (BioGRID) [PMID 27684187]; HSPA8 (BioGRID) [PMID 27684187]; HUWE1 (BioGRID) [PMID 27684187]; ILF3 (BioGRID) [PMID 27684187]; INPP5E (BioGRID) [PMID 27684187]; IQGAP1 (BioGRID) [PMID 27684187]; JUN (BioGRID/HPRD) [PMID 12077347]; JUP (BioGRID) [PMID 27684187]; KIF11 (IntAct/BioGRID) [PMID 26496610]; KIF2A (BioGRID) [PMID 27684187]; KRT10 (BioGRID) [PMID 7776974]; LARP4B (BioGRID) [PMID 29395067]; LUZP1 (BioGRID) [PMID 27684187]; MARK3 (BioGRID) [PMID 27684187]; MATN2 (BioGRID) [PMID 27684187]; MCMBP (BioGRID) [PMID 27684187]; MED1 (BioGRID) [PMID 20133760]; MED10 (BioGRID) [PMID 20133760].
TRIP4 interacts with MED11 (BioGRID) [PMID 20133760]; MED12 (BioGRID) [PMID 20133760]; MED13 (BioGRID) [PMID 20133760]; MED15 (BioGRID) [PMID 20133760]; MED17 (BioGRID) [PMID 20133760]; MED23 (BioGRID) [PMID 20133760]; MED24 (BioGRID) [PMID 20133760]; MED25 (BioGRID) [PMID 20133760]; MED27 (BioGRID) [PMID 20133760]; MED28 (BioGRID) [PMID 20133760]; MED4 (BioGRID) [PMID 20133760]; MED8 (BioGRID) [PMID 20133760]; MEX3B (BioGRID) [PMID 29395067]; MKI67 (BioGRID) [PMID 27684187]; MKRN2 (BioGRID) [PMID 29395067]; MLLT6 (BioGRID) [PMID 27684187]; MRPL11 (BioGRID) [PMID 27684187]; NCOA1 (BioGRID/HPRD) [PMID 10454579]; NEK6 (BioGRID) [PMID 20873783]; NFKB1 (BioGRID/HPRD) [PMID 12077347]; NLRP12 (IntAct) [PMID 32226298]; NOG (BioGRID) [PMID 33961781]; NPM1 (BioGRID) [PMID 10454579, 27684187, 35271311]; NR2F2 (IntAct/BioGRID) [PMID 20211142]; NTRK1 (BioGRID) [PMID 25921289].
TRIP4 interacts with NUDT21 (BioGRID) [PMID 27684187]; NUFIP2 (BioGRID) [PMID 27684187]; PAX9 (IntAct/BioGRID) [PMID 20211142]; PCBP1 (BioGRID) [PMID 27684187]; PFDN2 (BioGRID) [PMID 27684187]; PKP3 (BioGRID) [PMID 27684187]; PLEKHA4 (BioGRID) [PMID 31091453]; PML (BioGRID) [PMID 10454579]; POLR2A (BioGRID) [PMID 20133760, 27684187]; POP1 (BioGRID) [PMID 27684187]; PPARG (BioGRID) [PMID 11500849, 19596656]; PPFIBP2 (BioGRID) [PMID 27684187]; PRMT5 (BioGRID) [PMID 27684187]; PTBP1 (BioGRID) [PMID 27684187]; RAB2A (BioGRID) [PMID 27684187]; RACK1 (BioGRID) [PMID 27684187, 35271311]; RAF1 (BioGRID) [PMID 36244648]; RARA (BioGRID/HPRD) [PMID 10454579, 27684187, 35271311]; RAVER1 (BioGRID) [PMID 27684187]; RBM8A (BioGRID) [PMID 35271311]; RCOR1 (BioGRID) [PMID 20133760]; RECQL4 (BioGRID) [PMID 29229926]; RELA (IntAct/BioGRID/HPRD) [PMID 12077347, 21988832]; RIOK3 (BioGRID) [PMID 35271311]; ROCK2 (BioGRID) [PMID 27684187].
TRIP4 interacts with RPA1 (BioGRID) [PMID 27684187]; RPL10A (BioGRID) [PMID 27684187]; RPL10L (BioGRID) [PMID 27684187]; RPL18 (BioGRID) [PMID 27684187]; RPL23 (BioGRID) [PMID 27684187]; RPL23A (BioGRID) [PMID 27684187]; RPL26L1 (BioGRID) [PMID 33961781]; RPL27A (BioGRID) [PMID 27684187]; RPL28 (BioGRID) [PMID 27684187]; RPL3 (BioGRID) [PMID 27684187]; RPL34 (BioGRID) [PMID 27684187]; RPL35 (BioGRID) [PMID 27684187]; RPL35A (BioGRID) [PMID 27684187]; RPL4 (BioGRID) [PMID 27684187]; RPL6 (BioGRID) [PMID 27684187]; RPL7 (BioGRID) [PMID 27684187]; RPL7A (BioGRID) [PMID 27684187]; RPL8 (BioGRID) [PMID 27684187]; RPS10 (BioGRID) [PMID 33961781]; RPS11 (BioGRID) [PMID 35271311]; RPS13 (BioGRID) [PMID 27684187]; RPS14 (BioGRID) [PMID 27684187]; RPS16 (BioGRID) [PMID 27684187, 33961781]; RPS18 (BioGRID) [PMID 27684187]; RPS2 (BioGRID) [PMID 27684187].
TRIP4 interacts with RPS20 (BioGRID) [PMID 27684187, 34079125]; RPS21 (BioGRID) [PMID 27684187]; RPS3 (BioGRID) [PMID 27684187, 33961781]; RPS4X (BioGRID) [PMID 27684187]; RPS6 (BioGRID) [PMID 27684187]; RPS8 (BioGRID) [PMID 27684187]; RRP1B (BioGRID) [PMID 27684187]; RUVBL1 (BioGRID) [PMID 27684187]; RUVBL2 (BioGRID) [PMID 27684187]; RXRA (BioGRID/HPRD) [PMID 7776974, 10454579]; SF3B1 (BioGRID) [PMID 27684187]; SH3GL1 (BioGRID) [PMID 27684187]; SIRT6 (BioGRID) [PMID 34244565]; SMAD3 (BioGRID) [PMID 27684187]; SMC3 (BioGRID) [PMID 27684187]; SNX27 (BioGRID) [PMID 34315543]; SOD1 (BioGRID) [PMID 27684187]; SQSTM1 (BioGRID) [PMID 27684187]; SRF (BioGRID) [PMID 12077347]; SRPK1 (BioGRID) [PMID 27684187]; SRRM2 (BioGRID) [PMID 27684187]; STAU1 (BioGRID) [PMID 29395067, 36232890]; SYNCRIP (BioGRID) [PMID 27684187]; TAF1 (BIND) [PMID 12808131]; TBP (HPRD) [PMID 10454579].
TRIP4 interacts with TCP1 (BioGRID) [PMID 27684187]; THRAP3 (BioGRID) [PMID 27684187]; THRB (BioGRID/HPRD) [PMID 10454579]; TIPARP (BioGRID) [PMID 35439318]; TRIM25 (BioGRID) [PMID 29395067]; TRIM56 (BioGRID) [PMID 29395067]; TRIM67 (BioGRID) [PMID 36215168]; TTLL11 (BioGRID) [PMID 27684187]; TUBA4A (BioGRID) [PMID 27684187]; TULP3 (BioGRID) [PMID 33187986]; TXNDC5 (BioGRID) [PMID 27684187]; UBC (BioGRID) [PMID 28190767]; UPF1 (BioGRID) [PMID 27684187]; WDR87 (BioGRID) [PMID 27684187]; XBP1 (IntAct/BioGRID) [PMID 20211142]; XPO1 (BioGRID) [PMID 26673895, 27684187]; XRCC6 (BioGRID) [PMID 27684187]; YBX1 (BioGRID) [PMID 27684187]; ZC2HC1A (BioGRID) [PMID 27684187]; ZC3HAV1 (BioGRID) [PMID 27684187].
TRIP4 is in a complex with ASCC1 (CORUM) [PMID 12077347]; ASCC2 (IntAct/CORUM) [PMID 12077347, 14681455, 28757607, 32099016, 32579943]; ASCC3 (IntAct/CORUM) [PMID 12077347, 14681455, 28757607, 32099016, 32579943].